Gene list: PMC7924267-media-20.xlsx-up 1-Feature
Species: Homo sapiens
Database: Enrichr library Rummagene signatures
Study: PMC7924267
Set type: gene sets mined from supplementary tables of open-access papers
Resource: https://rummagene.com/

Labelled up (974):
AAK1, AARS1, ABCA5, ABHD12, ABHD3, ACADVL, ACAP3, ACBD3, ACOX3, ACOXL, ACSL4, ACSS1, ACVR1, ADAM19, ADAR, AFF1, AGK, AHI1, AK3, AKAP1, AKAP9, ALDH18A1, ALDH1L2, ALG5, ALMS1,
ANAPC1, ANAPC5, ANKIB1, ANKRD11, ANKRD12, ANKRD17, ANKRD28, ANKZF1, AP3D1, APBA3, ARFGAP3, ARFGEF2, ARHGAP11A, ARHGAP42, ARID2, ARID3A, ARID3B, ARMC5, ARMCX3, ARSB, ARSG, ASB3, ASCC3, ASH1L, ASPM,
ASXL1, ASXL2, ATAD2, ATE1, ATG4C, ATG5, ATM, ATOSA, ATP11B, ATP13A3, ATP6V0A1, ATP8B2, ATP9B, ATRX, ATXN1, AVEN, BACH1, BCL2L1, BCL2L11, BCLAF1, BET1, BICD1, BIRC6, BLM, BLMH,
BLNK, BMAL2, BMP6, BMS1, BRCA1, BRCA2, BRIP1, BRSK1, BTBD7, BTG2, BUB1, BUB1B, CAB39, CABIN1, CABLES1, CADM1, CADPS2, CALU, CAMKMT, CAMTA1, CARMIL1, CARS1, CASP3, CBFA2T2, CBFB,
CCDC137, CCDC14, CCDC174, CCDC186, CCDC66, CCDC88A, CCDC88C, CCM2, CCNA2, CCNC, CCNF, CCPG1, CD38, CD99L2, CDC14B, CDC14C, CDC25C, CDC27, CDC73, CDCA2, CDCA8, CDK14, CDK17, CDK5RAP2, CDK5RAP3,
CDK6, CDKAL1, CENATAC, CENPE, CENPF, CENPI, CENPK, CENPP, CENPU, CEP128, CEP152, CEP192, CEP295, CEP70, CEP83, CEP85L, CEP97, CFAP44, CFAP54, CFLAR, CHEK2, CHODL, CHST11, CHST15, CIP2A,
CIT, CKAP2L, CKAP5, CLASP1, CLDN14, CLIC4, CLINT1, CLOCK, CLPTM1L, CLSPN, CLTC, CNDP2, CNKSR1, CNOT6, COG3, COG5, COG6, COL24A1, COMMD1, COPA, COPB1, COPB2, COPG1, CORIN, CPAP,
CPEB4, CPNE5, CRACR2B, CREB3L2, CSF2RB, CSGALNACT1, CSPP1, CSTF3, CTDSPL2, CTH, CUL1, CUL7, CUX1, CWC27, CYTIP, DAP, DBF4, DCC, DCPS, DDHD1, DDIAS, DDX1, DDX11, DDX11L8, DDX12P,
DEF6, DENND1A, DENND1B, DENND2C, DENND5B, DEPDC1B, DERL1, DERL3, DGKE, DGLUCY, DIAPH3, DIPK1A, DLG1, DLGAP5, DNAJB1, DNAJC1, DNAJC15, DNAJC3, DNMT1, DOCK2, DOCK8, DRAM1, DRC2, DROSHA, DTL,
DTWD1, DUSP22, DYRK1A, E2F8, EAF2, ECPAS, ECT2, EDEM1, EDEM3, EEF2K, EFHC1, EHBP1, EHMT1, EIF2AK3, EIF2AK4, EIF2B3, EIF3A, EIF3E, EIF3H, EIF5B, EIPR1, ELL, ELL2, EML6, ENAM,
ENTPD1, EPRS1, ERC1, ERN1, ERO1B, ESR1, ESR2, EVI5, EXOC4, EXOSC1, EXT1, EYA2, EZH2, FAF1, FAF2, FAM107B, FAM174B, FANCA, FANCC, FANCI, FAR1, FASTKD1, FBH1, FBXL14, FBXO11,
FBXO16, FBXO46, FBXW7, FBXW8, FCHSD2, FCRL3, FCRL5, FDPS, FGFR1OP2, FHIT, FHOD1, FKBP14, FLI1, FNDC3A, FNDC3B, FOCAD, FOXK2, FOXN3, FTO, FTSJ1, FUT8, GAB1, GALK2, GALNT2, GAS6,
GBF1, GCN1, GEN1, GFPT1, GIGYF2, GINS1, GIPR, GLCCI1, GLDC, GLG1, GMCL1, GMCL2, GMDS, GMNN, GNL3, GOLGA1, GOLGA3, GOLGA4, GOLGB1, GOLIM4, GOLPH3, GON4L, GOPC, GORASP2, GPCPD1,
GPHN, GPR180, GPR75-ASB3, GPRIN3, GRB2, GTF2I, GTF3C2, GTSE1, H1-10, H1-2, H1-3, H2AC20, H2AC4, H2AC8, H2BC11, H2BC13, H2BC26, H2BC5, H4C1, H4C11, H4C12, H4C13, H4C14, H4C15, H4C16,
H4C2, H4C3, H4C4, H4C5, H4C6, H4C8, H4C9, HBS1L, HDAC7, HDAC8, HDLBP, HELB, HELLS, HELZ, HERC2, HERPUD1, HIPK2, HJURP, HM13, HMCES, HNRNPA3, HNRNPC, HNRNPCL1, HNRNPCL2, HNRNPCL4,
HS2ST1, HSD17B12, HSH2D, HSP90AA1, HSP90AA4P, HSP90B1, HSP90B2P, HSPA1A, HSPA1B, HSPA8, HSPD1, HSPH1, HTR4, HYCC2, IARS1, IBTK, IDE, IFIH1, IGF2BP3, IGLL1, IGLL5, IKBIP, IL6R, IL6ST, ILRUN,
IMMT, INCENP, INO80, INPP4A, INSIG2, INTS13, INTS6, INTS7, INTS8, IQCB1, IQGAP2, IRF2, IRF4, ITCH, ITGA6, ITGA8, ITPR2, JCHAIN, JMY, KANK1, KATNBL1, KCNN3, KCNQ5, KCP, KDM2A,
KDM4B, KDM5D, KHDC4, KIF11, KIF13B, KIF14, KIF15, KIF18B, KIF20B, KIF21A, KIF22, KIF23, KIF4A, KIF4B, KIZ, KLC4, KLF13, KLHDC4, KLHL25, KLHL6, KMT2C, KNL1, KNTC1, KPNA2, LARP1B,
LAX1, LCORL, LEMD3, LIN52, LIN54, LIN9, LMAN1, LMNB1, LMTK2, LPCAT4, LPIN1, LPXN, LRBA, LRP4, LRRK1, LTN1, MACIR, MAGI3, MAN1A1, MAN1A2, MAN2A1, MANEA, MAP4K3, MAPK8, MARCHF6,
MARK3, MAST2, MASTL, MB21D2, MBD2, MBNL2, MBTPS1, MCC, MCEE, MCM8, MCTP2, MDM2, MED13L, MEF2C, MEF2D, MEI1, METTL15, METTL15P1, MFSD11, MINAR1, MIS18BP1, MKI67, MKLN1, MLXIP, MMS19,
MMS22L, MOGS, MON2, MORF4L2, MPHOSPH9, MRPS31, MRTFA, MRTFB, MSH3, MSI2, MTA3, MTBP, MTDH, MTHFD1L, MTOR, MTREX, MTX2, MYBL2, MYCBP2, MYH15, MYO19, MYO1D, MZB1, NAA16, NAA35,
NAP1L4, NAPG, NBAS, NBEA, NCAPD3, NCAPG, NCAPG2, NCOA3, NDC80, NDST1, NDUFAF6, NDUFS1, NECAP1, NEDD9, NEK1, NEU3, NFATC2, NFATC2IP, NFXL1, NGLY1, NIPAL1, NKTR, NNT, NOL3, NONO,
NOP58, NOPCHAP1, NPEPPS, NRDC, NSD2, NSMCE2, NSUN2, NSUN6, NT5C2, NT5DC1, NUF2, NUGGC, NUP210, NUSAP1, NXPE3, OGT, ORC2, ORC3, OSBP2, OSBPL3, OSBPL9, OTUD5, OTUD6B, OTUD7A, OTUD7B,
OXCT1, OXR1, P2RX1, PALS1, PAPSS1, PARPBP, PBK, PBRM1, PCCA, PCCB, PCGF3, PCMTD1, PCNT, PDIA5, PDIK1L, PDK1, PDS5B, PDSS2, PDXDC1, PDXDC2P, PECAM1, PELI1, PEX14, PGM3, PHC3,
PHF21A, PHGDH, PHIP, PHYKPL, PIAS1, PIK3CG, PIM2, PIP5K1B, PJA2, PKD1, PLCG2, PLCL2, PLEKHA8, PLEKHA8P1, PLPP5, PMM2, PMS1, PNKP, POC1A, POGZ, POLA1, POLG, POLQ, POLR1A, POLR2B,
POU2AF1, PPAT, PPCDC, PPFIBP2, PPIP5K2, PPP1CB, PPP1R12B, PPP1R15B, PPP2R2A, PPP2R5E, PPP6R2, PRDM1, PRDM15, PREP, PRIM2, PRRC1, PSMD1, PSMD14, PSPC1, PTK2B, PTPN2, QTRT1, R3HDM1, RAB1A, RAB28,
RAB2A, RAB2B, RAB30, RAB6A, RAB6C, RAB6D, RABGAP1L, RABGGTB, RACGAP1, RAD17, RAD18, RAD51AP1, RAD9A, RAF1, RALGPS2, RALY, RAPGEF2, RAPGEF4, RARS2, RASA2, RASGRP3, RBBP5, RBM15, RBM33, RBM47,
RBM6, RCBTB2, RECQL4, RELB, RFC5, RFX7, RGS1, RHBDD1, RIC1, RINT1, RMND5B, RNF122, RNF123, RNF207, RNF213, RNGTT, RPAP2, RRBP1, RRM1, RRM2, RRP36, RSRC1, RTN3, RTTN, RUNX2,
RUVBL1, RYBP, SACK1D, SAMD4B, SAP30BP, SASS6, SCAP, SCAPER, SCARB1, SCFD1, SCFD2, SCG5, SCLT1, SCMH1, SEC14L1, SEC23A, SEC23B, SEC24A, SEC24D, SEC31A, SEC61A1, SEC63, SEL1L, SEL1L3, SELENOI,
SELENOS, SEMA4A, SENP5, SERP1, SETBP1, SETD5, SETDB2, SFMBT2, SFXN4, SHCBP1, SIL1, SKA3, SLAIN1, SLAMF7, SLC10A7, SLC11A2, SLC12A6, SLC15A2, SLC17A9, SLC1A4, SLC25A12, SLC25A42, SLC2A5, SLC30A5, SLC30A7,
SLC35D4, SLC35E2A, SLC35E2B, SLC35F2, SLC35H1, SLC38A10, SLC38A12, SLC39A11, SLC41A2, SLC44A1, SLC7A1, SLC7A5, SLCO5A1, SLFN12, SLFN12L, SLMAP, SLTM, SLX4IP, SMC3, SMC4, SMCHD1, SMG6, SMG7, SMIM20, SMYD3,
SND1, SNRNP40, SNRNP70, SNX29, SNX29P2, SOCS7, SOS1, SP3, SPAG4, SPATS2, SPC25, SPCS2, SPOP, SPTY2D1, SRBD1, SRM, SRP54, SRPK1, SRSF10, SRSF2, SS18, SSBP3, SSR3, ST3GAL2, ST6GAL1,
ST7, STAG1, STARD5, STAT1, STAT3, STAU1, STIL, STK39, STT3B, STX11, STX18, SUB1, SUCLG2, SUCO, SUPT5H, SUV39H2, SUZ12, SYNE2, SYNE3, SYNJ1, TAF1D, TAF4B, TAFA5, TAPBPL, TARS1,
TARS3, TBC1D1, TBC1D23, TBL1XR1, TCEA1, TCF12, TCF25, TCF3, TDRD9, TENT4A, TENT5C, TERT, TESK2, TEX9, TFG, TICRR, TIMM23, TIMM23B, TJAP1, TLE4, TLK1, TM9SF3, TMED3, TMEM117, TMEM181,
TMEM184B, TMEM214, TMEM39A, TMTC2, TNPO3, TNS3, TOMM70, TOP1, TOP2A, TOR3A, TP53INP1, TP73, TPD52, TPP2, TPST2, TPTE, TPTE2, TPX2, TRAF3, TRAM1, TRAM2, TRAPPC9, TRIM24, TRIM25, TRIM66,
TRIP11, TRPC4AP, TRRAP, TSC1, TSHR, TSLIG3A, TSPAN5, TTC3, TTF2, TTLL11, TTLL7, TUBG1, TUBG2, TULP4, TXNDC11, TXNDC15, TYW1, TYW1B, U2SURP, UAP1, UBA5, UBAP2, UBC, UBE2D2, UBE2D3,
UBE2E3, UBE2G1, UBE2G2, UBE2H, UBE2J1, UBE2O, UBE3C, UBE4B, UBN2, UBR3, UBR5, UBXN4, UMAD1, UNC13B, UPF2, USO1, USP3, USP33, USP40, USP48, UVSSA, VAV1, VKORC1L1, VOPP1, VPS13A,
VPS13B, VPS36, VPS37B, VPS53, VPS54, VPS8, VRK1, VWA8, WAC, WDR43, WDR62, WDR64, WDR7, WDR76, WIPI1, WNT5B, WRN, WWOX, XBP1, XKR6, XPO4, XRCC2, XRCC4, XRN1, XRRA1,
XYLB, YY1AP1, ZBP1, ZBTB38, ZBTB40, ZC3H7A, ZEB1, ZFAT, ZFC3H1, ZGRF1, ZNF207, ZNF281, ZNF407, ZNF518A, ZNF532, ZNF706, ZNG1A, ZNG1B, ZNG1C, ZNG1E, ZNG1F, ZRANB2, ZYG11A, ZZEF1
